PD137138
Homo sapiens, Probes & Drugs

Targets (4):
- EGFR (epidermal growth factor receptor): covalent; biochemical pActivity 8.0; cellular pActivity 8.05
- ERBB2 (erb-b2 receptor tyrosine kinase 2): covalent; biochemical pActivity 8.3; cellular pActivity 8.3
- ERBB4 (erb-b2 receptor tyrosine kinase 4): covalent; biochemical pActivity 8.7; cellular pActivity 8.7
- JAK3 (Janus kinase 3): cellular pActivity 5.32
